general adaptation syndrome
Homo sapiens, Gene Ontology annotations

General adaptation syndrome is the set of changes in various organ systems of the body, especially the pituitary-endocrine system, in response to a wide range of strong external stimuli, both physiological and psychological. It is described as having three stages: alarm reaction, where the body detects the external stimulus; adaptation, where the body engages defensive countermeasures against the stressor; and exhaustion, where the body begins to run out of defenses.

Identifier: GO:0051866
Synonyms: general adaptation syndrome, physiological process; general adaptation syndrome, physiological response; physiological process during general adaptation syndrome; physiological response during general adaptation syndrome
Parent terms: is a multicellular organismal response to stress
Child terms with annotated genes: general adaptation syndrome, behavioral process (2)
Aspect: biological process
Evidence codes: IDA direct assay; IEA electronic annotation; ISS sequence or structural similarity

Genes annotated directly (2):
- CRHR2 (corticotropin releasing hormone receptor 2): involved in, ISS
- UCN3 (urocortin 3): involved in, IDA PMID:11329063; IEA

Genes annotated directly: involved in, ISS; IEA (4):
- CRHR1 (corticotropin releasing hormone receptor 1)
- CRH (corticotropin releasing hormone)
- UCN2 (urocortin 2)
- UCN (urocortin)

Further genes annotated to more specific terms (1):
- PENK (proenkephalin)
